phosphorylase kinase complex (GO:0005964)
Mus musculus, miEAA, GO Annotations indirect mature

microRNAs (8):
- mmu-miR-126a-5p
- mmu-miR-149-5p
- mmu-miR-223-3p
- mmu-miR-3097-3p
- mmu-miR-329-3p
- mmu-miR-362-3p
- mmu-miR-717
- mmu-miR-758-3p
